Gene set: HNF4alpha
Species: Homo sapiens
Database: Harmonizome dataset MotifMap Predicted Transcription Factor Targets
Description: hepatocyte nuclear factor 4, alpha. The protein encoded by this gene is a nuclear transcription factor which binds DNA as a homodimer. The encoded protein controls the expression of several genes, including hepatocyte nuclear factor 1 alpha, a transcription factor which regulates the expression of several hepatic genes. This gene may play a role in development of the liver, kidney, and intestines. Mutations in this gene have been associated with monogenic autosomal dominant non-insulin-dependent diabetes mellitus type I. Alternative splicing of this gene results in multiple transcript variants encoding several different isoforms. [provided by RefSeq, Apr 2012] (NCBI Entrez Gene Database, 3172)
Set type: transcription factor
Association: target gene-transcription factor associations predicted using known transcription factor binding site motifs
Measurement: association by computational motif search

Genes (23):
- FAM170A (family with sequence similarity 170 member A)
- FOXS1 (forkhead box S1)
- MTUS2 (microtubule associated scaffold protein 2)
- PPARA (peroxisome proliferator activated receptor alpha)
- FBXO40 (F-box protein 40)
- RREB1 (ras responsive element binding protein 1)
- USP37 (ubiquitin specific peptidase 37)
- APOC3 (apolipoprotein C3)
- GPATCH2 (G-patch domain containing 2)
- RAB11FIP3 (RAB11 family interacting protein 3)
- PAK4 (p21 (RAC1) activated kinase 4)
- PPM1G (protein phosphatase, Mg2+/Mn2+ dependent 1G)
- RAB11FIP4 (RAB11 family interacting protein 4)
- GHR (growth hormone receptor)
- FGF4 (fibroblast growth factor 4)
- FERMT1 (FERM domain containing kindlin 1)
- CFB (complement factor B)
- PAX7 (paired box 7)
- CSRNP3 (cysteine and serine rich nuclear protein 3)
- EML2 (EMAP like 2)
- ESRRA (estrogen related receptor alpha)
- PRKCD (protein kinase C delta)
- GBF1 (golgi brefeldin A resistant guanine nucleotide exchange factor 1)
